# hypocholesteremia

Organism: Homo sapiens
Source: Alliance of Genome Resources disease annotations
Evidence codes: IMP mutant phenotype

A disease of metabolism characterized by resence of abnormally low (hypo-) levels of cholesterol in the blood (-emia).

Associated genes (1):
- UCP3 (uncoupling protein 3): implicated, IMP PMID:10935638

Identifier: DOID:0061212
Synonyms: hypocholesterolemia
Parent terms: is a Dyslipidemias
